# GOBP_RESPONSE_TO_FOLLICLE_STIMULATING_HORMONE

Organism: Homo sapiens
Source: MSigDB 2026.2.Hs, GO biological process

response to follicle-stimulating hormone

Members (15):
EDNRA, GCLM, SRD5A1, SRD5A2, NOTCH1, TGFBR3, SCX, GHSR, INHBA, HSP90AA1, GATA1, GCLC, EDN1, FSHR, POR

Exact source: GO:0032354
